# pericardial cell

Organism: Drosophila melanogaster
Source: Alliance of Genome Resources curated wild-type expression

Cell which forms the outer layer of the dorsal vessel.

Genes expressed here (15):
- heca (headcase): (third instar larval stage, in situ reporter) PMID:8575315; (embryonic stage 17, in situ reporter) PMID:8575315
- Sur (Sulfonylurea receptor): (embryonic stage 16, in situ reporter) PMID:22119843
- odd (odd skipped): (late embryonic stage, RNA in situ) PMID:8878683
- trol (terribly reduced optic lobes): (embryonic stage 17, in situ reporter) PMID:23510717; (embryonic stage 16, in situ reporter) PMID:23510717
- l(3)mbn (lethal (3) malignant blood neoplasm): (larval stage, northern) PMID:8174791
- Tfb1 (Transcription factor B1): (adult stage, in situ reporter) PMID:12509240
- zfh1 (Zn finger homeodomain 1): (embryonic stage, immunohistochemistry) PMID:7915669
- Vps8 (Vacuolar protein sorting 8): (larval stage, in situ reporter) PMID:27253064; (pupal stage, in situ reporter) PMID:27253064; 1 more
- Nep4 (Neprilysin 4): (dorsal closure stage, RNA in situ) PMID:19880729; (embryonic stage 16, RNA in situ) PMID:19880729; 7 more
- Hand (hand): (adult stage, in situ reporter) PMID:16455308; (pupal stage, in situ reporter) PMID:16455308
- robo2 (roundabout 2): (embryonic stage 17, immunohistochemistry) PMID:16360689; (embryonic stage 16, immunohistochemistry) PMID:16360689; 2 more
- scf (supercoiling factor): (larval stage, immunohistochemistry) PMID:9774687
- abd-A (abdominal A): (embryonic stage 15, immunohistochemistry) PMID:1979297
- tin (tinman): (embryonic stage 16, immunohistochemistry) PMID:10660673; (embryonic stage 15, immunohistochemistry) PMID:10660673
- prc (pericardin): (embryonic stage 16, immunohistochemistry) PMID:15282158; (embryonic stage 16, immunohistochemistry) PMID:21387145

Further genes annotated to more specific terms (101):
alpha-Est10, Amnionless, apt, Bacc, bin3, CadN, CG10286, CG15209, CG31145, CG42709, CG4612, CG4829, CG5080, CG7991, ClC-b, CR43276, crp, crq, Cubn, daw, Dg, dpp, dpy, drm, Dys,
E2f1, Eip75B, eve, Fer1HCH, fz, Gale, Grip, GstS1, hbs, Herp, Hmbs, how, Hr3, Hr51, htl, Idgf2, js, jumu, kirre, Klf15, kn, l(1)G0196, Lime, lin-28, loh,
LpR1, LpR2, Lrch, Mef2, Meltrin, Men-b, Mes2, Mipp1, mspo, Nak, Nap1, Nnf1a, numb, Pax, PGRP-LB, Rbfox1, rdo, rdog, rho, Rho1, RhoBTB, rl, rudhira, Rx, scaf,
Sema5c, sick, slbo, sns, spen, spict, spir, spri, sprt, SREBP, srp, stg, svp, Syn2, Traf4, Tre1, Tsf1, tup, Ugt36A1, unc-5, ush, vkg, wgn, wls, Wnt4,
wun

Identifier: FBbt:00005058
Synonyms: pericardial nephrocyte
Parent terms: is a nephrocyte; part of dorsal vessel
Child terms with annotated genes: larval pericardial cell (98); adult pericardial cell (15); embryonic pericardial cell (12)
